# Ron (macrophage stimulating 1 receptor)

Organism: Homo sapiens
Source: KEA3, NetworKIN library
Content: substrates predicted by NetworKIN

Predicted substrates (27):
- AKT1 (AKT serine/threonine kinase 1)
- CBL (Cbl proto-oncogene)
- CBLB (Cbl proto-oncogene B)
- CTNNB1 (catenin beta 1)
- EPOR (erythropoietin receptor)
- GAB2 (GRB2 associated binding protein 2)
- GRB2 (growth factor receptor bound protein 2)
- HSP90AA1 (heat shock protein 90 alpha family class A member 1)
- HSPA8 (heat shock protein family A (Hsp70) member 8)
- ICAM1 (intercellular adhesion molecule 1)
- INPP5D (inositol polyphosphate-5-phosphatase D)
- INPPL1 (inositol polyphosphate phosphatase like 1)
- JAK2 (Janus kinase 2)
- LONP1 (lon peptidase 1, mitochondrial)
- MST1R (macrophage stimulating 1 receptor)
- PIK3R1 (phosphoinositide-3-kinase regulatory subunit 1)
- PLXNB2 (plexin B2)
- PTGS2 (prostaglandin-endoperoxide synthase 2)
- RACK1 (receptor for activated C kinase 1)
- SFN (stratifin)
- SRC (SRC proto-oncogene, non-receptor tyrosine kinase)
- SRSF1 (serine and arginine rich splicing factor 1)
- STUB1 (STIP1 homology and U-box containing protein 1)
- YES1 (YES proto-oncogene 1, Src family tyrosine kinase)
- YWHAG (tyrosine 3-monooxygenase/tryptophan 5-monooxygenase activation protein gamma)
- YWHAH (tyrosine 3-monooxygenase/tryptophan 5-monooxygenase activation protein eta)
- YWHAZ (tyrosine 3-monooxygenase/tryptophan 5-monooxygenase activation protein zeta)
